RNA endonuclease activity producing 5'-phosphomonoesters, hydrolytic mechanism
Caenorhabditis elegans, Gene Ontology annotations

Catalysis of the hydrolysis of ester linkages within ribonucleic acids by creating internal breaks to yield 5'-phosphomonoesters.

Identifier: GO:0016891
Synonyms: endoribonuclease activity, producing 5'-phosphomonoesters
Parent terms: is a RNA endonuclease activity; is a hydrolase activity, acting on ester bonds
Child terms with annotated genes: RNA-DNA hybrid ribonuclease activity (9); ribonuclease III activity (3); ribonuclease P activity (2); RNA lariat debranching enzyme activity (1); 3'-tRNA processing endoribonuclease activity (1); endoribonuclease activity, cleaving siRNA-paired mRNA (3)
Aspect: molecular function
Evidence codes: IEA electronic annotation; IMP mutant phenotype

Genes annotated directly (2):
- dcr-1 (Death-promoting deoxyribonuclease): enables, IEA
- rde-1 (Piwi domain-containing protein): enables, IMP PMID:19151723

Further genes annotated to more specific terms (18):
alg-1, alg-2, crn-1, csr-1, dbr-1, drsh-1, elac-2, K12D12.5, mrpl-44, popl-1, rnh-1.0, rnh-1.1, rnh-1.2, rnh-1.3, rnh-2, rpr-1, T09F3.4, T09F3.5
